Gene set: ursodeoxycholic
Species: Homo sapiens
Database: Harmonizome dataset GeneRIF Biological Term Annotations
Set type: biological term
Association: gene-biological term associations from literature-supported statements describing functions of genes
Measurement: association by literature curation

Genes (8):
ABCB11, CREBZF, DLC1, FABP6, GPBAR1, NR1H3, NUP210, TP53
